microRNA: rno-miR-106b-3p
Species: Rattus norvegicus
Database: miRDB v6.0
Method: targets predicted by MirTarget, scored from 50 to 100; a score above 80 is most likely real

Predicted targets, score 80 to 90 (3):
- Gpx8 (glutathione peroxidase 8)
- Nr2f1 (nuclear receptor subfamily 2, group F, member 1)
- Rab2b (RAB2B, member RAS oncogene family)
